GO term: cytoskeletal motor activity
Species: Caenorhabditis elegans
Database: Gene Ontology annotations
Description: Generation of force resulting in movement, for example along a microfilament or microtubule, or in torque resulting in membrane scission or rotation of a flagellum. The energy required is obtained either from the hydrolysis of a nucleoside triphosphate or by an electrochemical proton gradient (proton-motive force).
Identifier: GO:0003774
Parent terms: is a molecular_function
Child terms with annotated genes: microfilament motor activity (20); microtubule motor activity (22)
Aspect: molecular function
Evidence codes: IEA electronic annotation; IMP mutant phenotype

Genes annotated directly (1):
- myo-3 (Myosin-3): enables, IMP PMID:2583106; IEA

Genes annotated directly: enables, IEA (27):
- bmk-1 (Kinesin-like protein)
- hum-1 (Unconventional myosin-Ie)
- hum-10 (Myosin motor domain-containing protein)
- hum-2 (Dilute domain-containing protein;Myosin motor domain-containing protein)
- hum-4 (Myosin motor domain-containing protein)
- hum-5 (Unconventional myosin-Id)
- hum-6 (Unconventional myosin heavy chain 6)
- hum-7 (Unconventional myosin-IXa-like)
- hum-8 (Myosin motor domain-containing protein)
- klp-11 (Kinesin-like protein)
- klp-13 (Kinesin-like protein)
- klp-15 (Kinesin motor domain-containing protein)
- klp-17 (Kinesin motor domain-containing protein)
- klp-18 (Kinesin motor domain-containing protein)
- klp-4 (Kinesin motor domain-containing protein)
- klp-6 (Kinesin-like protein)
- klp-7 (Kinesin-like protein)
- myo-1 (Myosin-1)
- myo-2 (Myosin-2)
- myo-5 (MYOsin heavy chain structural genes)
- myo-6 (Myosin motor domain-containing protein;Myosin_tail_1 domain-containing protein)
- nmy-1 (Myosin-11)
- nmy-2 (Myosin-11)
- nmy-3 (Myosin motor domain-containing protein)
- spe-15 (Myosin VI cargo binding domain-containing protein;Myosin motor domain-containing protein)
- unc-54 (Myosin-4)
- zen-4 (Kinesin-like protein)

Further genes annotated to more specific terms (14):
- vab-8 (Kinesin-like protein vab-8)
- klp-19 (Kinesin-like protein klp-19)
- klp-20 (Kinesin-like protein klp-20)
- dhc-3 (Dynein Heavy Chain)
- osm-3 (Osmotic avoidance abnormal protein 3)
- unc-116 (Kinesin heavy chain)
- che-3 (Cytoplasmic dynein 2 heavy chain 1)
- kap-1 (Kinesin-associated protein)
- unc-104 (Kinesin-like protein unc-104)
- dhc-1 (Dynein heavy chain, cytoplasmic)
- hcp-2 (HoloCentric chromosome binding Protein)
- klp-3 (Kinesin-like protein;Kinesin-like protein klp-3)
- C18C4.7 (GRIP domain-containing protein;Golgin-84)
- klp-12 (Kinesin-like protein klp-12)
